ADGRL2 (Homo sapiens): relations recorded in MSigDB transcription factor motif sets

ADGRL2 has its expression controlled by CRX; CUX1; FOXA1; FOXO1; FOXO4; HNF1A; HNF4A; HOXA9; JUN; LEF1; MEIS1; ONECUT1; PAX2; PDX1; PITX2; SRY; TAL1; TCF3; TCF4; TFDP1; ZBTB14.